Organism: Homo sapiens
Source: Harmonizome dataset PFOCR Pathway Figure Associations 2024
Set type: pathway
Association: protein-pathway associations extracted from figures in published literature
Measurement: association by literature curation

Genes (7):
- EIF4E (eukaryotic translation initiation factor 4E)
- ULK1 (unc-51 like autophagy activating kinase 1)
- RHEB (Ras homolog, mTORC1 binding)
- ELF3 (E74 like ETS transcription factor 3)
- DEPTOR (DEP domain containing MTOR interacting protein)
- TSC1 (TSC complex subunit 1)
- TSC2 (TSC complex subunit 2)

Gene list: PMC3160786__F1
mTOR signaling pathwayu2003The scheme depicts mTOR signaling cascade in the regulation of energy and growth factor-dependent translation and autophagy (Pathway Figure Optical Character Recognition, )
Study: PMC3160786
Link: https://pfocr.wikipathways.org/figures/PMC3160786__F1.html
